CGU codon-amino acid adaptor activity
Candida albicans SC5314, Gene Ontology annotations

A triplet codon-amino acid adaptor activity that recognizes a CGU codon.

Identifier: GO:0033429
Synonyms: CGT codon-amino acid adaptor activity
Parent terms: is a triplet codon-amino acid adaptor activity
Aspect: molecular function
Evidence codes: ISM sequence model; ISS sequence or structural similarity

Genes annotated directly (3):
- tR(ACG)1 (tRNA-Arg): enables, ISM PMID:9023104
- tR(ACG)3mt: enables, ISM PMID:9023104; ISS PMID:15449175
- tR(ACG)2 (tRNA-Arg): enables, ISM PMID:9023104
